Episodic ataxia type 2 (disorder)
Homo sapiens, Enrichr library DisGeNET

Set type: genes associated with a disease
Resource: https://www.disgenet.org

Genes (11):
- CACNA1A (calcium voltage-gated channel subunit alpha1 A)
- ATP1A2 (ATPase Na+/K+ transporting subunit alpha 2)
- PRKCSH (PRKCSH beta subunit of glucosidase II)
- SCN1A (sodium voltage-gated channel alpha subunit 1)
- KCNA3 (potassium voltage-gated channel subfamily A member 3)
- DNAH8 (dynein axonemal heavy chain 8)
- KCNA1 (potassium voltage-gated channel subfamily A member 1)
- RNF138 (ring finger protein 138)
- CASP3 (caspase 3)
- ATXN1 (ataxin 1)
- ATXN3 (ataxin 3)
